microRNA set: hsa-miR-155-3p
Species: Homo sapiens
Database: miEAA, NPInter mature

microRNAs (1):
hsa-miR-455-3p
